Relations of Homo sapiens CYYR1 in MSigDB transcription factor motif sets, through Pathway Commons

CYYR1 has its expression controlled by MAZ; VSX1; ZIC3.